Phenotype: increased circulating glucose level
Species: Rattus norvegicus
Database: Rat Genome Database, Mammalian Phenotype annotations
Description: greater than the normal concentration in the blood of this major monosaccharide of the body; it is an important energy source
Identifier: MP:0005559
Parent terms: is a abnormal circulating glucose level
Child terms with annotated genes: hyperglycemia (2); increased fasting circulating glucose level (2)

Genes whose perturbation gives this phenotype (8):
- Cyp2j4 (cytochrome P450, family 2, subfamily j, polypeptide 4): PMID:29656108
- Insr (insulin receptor): PMID:19017805
- Lamp2 (lysosome associated membrane protein 2): PMID:28124283
- Lep (leptin): PMID:22948215
- Lepr (leptin receptor): PMID:28746409; PMID:32710530; PMID:10901178
- Tbc1d1 (TBC1 domain family member 1): PMID:28808062
- Trpc6 (transient receptor potential cation channel, subfamily C, member 6): PMID:29923767
- Wfs1 (wolframin ER transmembrane glycoprotein): PMID:28860598

Further genes annotated to more specific terms (1):
Ptpn22
